chorioamnionitis
Xenopus tropicalis, Alliance of Genome Resources disease annotations

A placenta disease that is an inflammation of the fetal membranes (amnion and chorion) due to a bacterial infection.

Identifier: DOID:0050697
Synonyms: amnionitides; amnionitis; chorioamnionitides
Parent terms: is a placenta disease; is a Fetal Diseases; is a Fetal Membranes, Premature Rupture
Evidence codes: IEA electronic annotation

Associated genes (7):
- fas (Fas cell surface death receptor): marker via orthology, IEA based on FAS (Hsa)
- il6 (interleukin 6): marker via orthology, IEA based on IL6 (Hsa)
- lta (lymphotoxin alpha): implicated via orthology, IEA based on LTA (Hsa)
- mbl2 (mannose binding lectin 2): implicated via orthology, IEA based on MBL2 (Hsa)
- mmp9.2 (matrix metallopeptidase 9 gene 2): marker via orthology, IEA based on MMP9 (Hsa)
- tgfb1 (transforming growth factor beta 1): marker via orthology, IEA based on TGFB1 (Hsa)
- tnf (tumor necrosis factor): implicated via orthology, IEA based on TNF (Hsa)
